# Postpiriform transition area, layers 3

Organism: Mus musculus
Source: Enrichr library Allen Brain Atlas
Set type: genes expressed above or below the brain average in a brain structure
Resource: http://www.brain-map.org/

Up-regulated or higher (301):
A1cf, Abhd14b, Abhd16a, Abtb1, Acot12, Acvr2a, Adam33, Adcy6, Adgrg2, Adgrl2, Akirin1, Anapc13, Ankrd49, Apom, Arf4, Arsa, Astl, Atg10, Auts2, B4galt6, Barx2, Bbs7, Bcat2, Blcap, Bmp4,
Brd3, Btla, C10ORF35, C1ORF86, C21ORF2, C21ORF59, C4ORF26, C4ORF33, Cables1, Cavin2, Cbr1, Ccdc148, Ccdc39, Ccdc54, Ccdc57, Ccdc70, Cd1d1, Cd68, Cep55, Cetn2, Chchd6, Chek1, Ckap2, Cldn9, Clec1b,
Clic5, Cmbl, Cmtm4, Cnga4, Cnih3, Cnot1, Col4a1, Cox6b2, Cplx4, Cpped1, Crat, Crk, Cyb5b, Cyp8b1, Dcn, Ddi2, Dmc1, Dmwd, Dnajb12, Dnajc16, Dsc3, E2f3, E2f4, Ebna1bp2, Edar,
Edf1, Efna1, Egln2, Eif2ak3, Elf2, Ensa, Entr1, Epha3, Ern2, Ess2, Etnk2, Ets1, Etv4, Fam120c, Fam149b, Fam162a, Fance, Fbf1, Fbxl6, Fem1a, Ffar2, Fgl1, Filip1, Foxb1, Foxj3,
Fstl3, Garin5a, Gas1, Gins3, Glce, Glis1, Gmip, Gmpr2, Gnpat, Gpr61, Gpr62, Gpr85, Grb7, Hand1, Haus8, Hc, Heatr1, Hic1, Hif1a, Hip1, Hipk4, Hmbs, Cpd, Hsd17b13, Hsd3b7,
Ikbkb, Ikzf1, Ilf2, Ilkap, Ipo13, Irgc, Isg15, Itga2b, Itga4, Kcnc4, Elk1, Kcnv2, Kctd10, Kctd4, Kctd6, Krt28, L2hgdh, Lhfpl1, Lhx2, Lima1, Lime1, Llgl2, Lmo7, Lpar3, Lpcat3,
Lypd1, Maco1, Macrod2, Man1b1, Mapk3, Marcksl1, Mdc1, Mdfic, Megf8, Mip, Mkln1, Mmrn2, MORC2, Mrpl37, Mrps31, Mybph, Ncoa2, Nectin1, Neo1, Nkain2, Noc2l, Nsun5, Ntsr1, Nudt14, Nvl,
Ocrl, Odad3, Os9, Osbpl6, Pard3b, Parp14, Patz1, Pcsk9, Pde6d, Pde9a, Phkb, Pim2, Plaur, Plcz1, Plk4, Ccn3, Podnl1, Pold4, Polq, Ppm1g, Ppp1r9b, Prelid2, Prkcz, Prpf39, Prr3,
Ptges3l, Pth1r, Pth2r, Ptpn6, Ptprg, Ptprk, Ptrh2, Ptx3, Pyy, Rab43, Rabep2, Rbck1, Rbm26, Rcan1, Rfx3, Rgs14, Rgs3, Rhbdf1, Riok3, Rnf130, Rnps1, Rpl3l, Rps6kl1, Rrp15, Rxrb,
Samd4b, Sbno1, Sec16a, Sh3bp1, Sh3bp4, Six1, Slc10a7, Slc16a14, Slc17a4, Slc25a35, Slc26a2, Slc26a8, Slc2a3, Slc2a4, Slc35a4, Slc4a10, Slc9a4, Smoc1, Snapc1, Xdh, Sox6, Spata24, Spryd4, Ssr3, Stat3,
Stn1, Stx11, Taf1a, Taf9, Tarm1, Tbc1d19, Tbx20, TCTE3, Tent5a, Tfcp2, Tfpt, Tgfb3, Thap2, Thra, Tinag, Tmed4, Tmem11, Tmem247, Tmem39a, Tmem9, Tmlhe, Tnpo3, Traf7, Trarg1, Trh,
Trhr, Trim24, Trim56, Trpc4ap, Trpc5, Ttc14, Ubiad1, Ucma, Uncx, Usp10, Vps37a, Wdr18, Wtip, Xpo7, Yeats2, Yme1l1, Ypel1, Zbtb40, Zc3h14, Zdhhc21, Zfp560, Zfp593, Zhx1, ZNF226, ZNF395,
Zxdc

Down-regulated or lower (300):
Phactr4, Lif, Abcb10, Irf7, Ramac, Ahcy, Lingo4, Ppp1r14a, Marchf3, Idh2, Crppa, Bsnd, Lrrtm2, MAGEA11, Zic5, Pheta2, Spice1, Abhd4, Fbxo17, C14ORF119, Kcnip4, Krtcap3, Elmo3, Opn3, Ttpa,
Coxfa4l2, Sufu, Fnta, Trnt1, Il1r2, Rab31, TRIM6-TRIM34, Plscr5, Gemin7, Znrf4, Ap2a1, Cryab, Vsig10l, C20ORF141, Ly6g6d, Endog, Lpo, Slc12a8, Nbas, Csrp1, Alpi, Ankdd1b, Cxcl5, Cmpk2, Fads6,
Tmbim4, Metrn, Ddx59, TAS2R41, Psat1, Mark4, Igf2bp1, Nipal4, Slc25a15, Cd3g, Itgad, Fbxo28, Ndufa1, Nsmaf, Marchf8, Gipc2, Awat2, Shd, Plekhb1, ZNF251, Kcnj10, C9ORF152, Med8, Usp54, Anxa4,
Map2k6, Or52l1, Lrrc3c, Sorbs3, Ptgds, Cryba2, Or6f1, Nr5a1, Zic3, Hcn3, Fndc5, Fchsd1, Kcnmb2, Rab3il1, Dek, Prom2, Anxa5, Or2ag1, Pip4p2, Zpbp, Fibp, Ttyh2, Acvr2b, Ahnak, Klk6,
Lipc, Mill2, Ambn, Or8i2, Hspg2, Aspa, Tinagl1, Slc34a1, Erbin, Treml2, Bend3, Plaat1, C11ORF52, Cfh, S100a3, Ranbp6, Nadsyn1, Mid1, Eras, Clec14a, Ergic2, Mag, ZNF566, Shc1, Ctnna1,
Pbld1, Tbx2, Scrn2, Golgb1, Cntn6, Plod1, Bean1, C1ORF50, Cdc37l1, Pcbd1, Pknox1, Fastkd3, Dpep2, Acbd3, Cacna2d2, Bcl6b, Or51e1, Pex13, Pacsin3, Zfhx4, Arl2bp, Tmem52, Rab11a, Slc44a1, Idh1,
Hadhb, Dennd4b, Itpr3, Irgm1, Aldh1a2, Il36g, Slc5a8, Fam184a, Morn2, Myo1a, Slc35e1, Ncoa4, Dhrs13, Pcyt1a, Pld5, Nova1, C11ORF65, Plcb4, CSHL1, Aldh9a1, Ca2, Spata3, Cyp11a1, Ptar1, Steap3,
Rbm27, Itga5, Pnpla5, Arhgef40, Utf1, Myl12b, Gatm, Uqcr10, Foxd4, Cox7a1, Ripply2, Rarres2, Arrdc2, FAM127A, Ube2u, Rbms1, OR3A3, Slc12a2, Tmx3, Cyp27a1, Foxr1, Slc5a9, A4galt, Higd1a, Htr2b,
Slc38a2, Naa30, Hormad1, Ugt8a, Cwf19l2, Dnajc5b, Mobp, Csrp2, Pex3, Plin4, Casp8, Paqr7, Dnmt3b, Hydin, Pcdhb11, SERPINB1, Abcc4, Cma1, Pgm3, Neurl2, Ccl11, Tmem239, Urod, ZNF444, Itm2a,
Slc4a9, C16ORF52, Cenpo, Pwwp3a, H1f6, Cldn12, Kyat1, Shroom4, Mcm8, Glra1, Mrps11, Spopl, Trex2, Ppie, Aicda, Tsc22d3, Immp2l, Grm6, Cldn22, Tmem126b, Kif13a, Mpzl3, Lpar1, Ptgfr, Zfp30,
Carmil1, Scn7a, Slc11a2, Rpf1, Pnma3, Cd151, Nrip2, Fitm1, Tmem185b, Vcl, HIST2H3A, Dynlt5, Prpsap2, ZNF567, Iah1, Rgs13, Mog, Slc1a7, Enpp4, Ankmy1, Clic4, Nr1h2, Atad5, Gsn, Lrrc10b,
Trappc6a, Prps1l1, CLCA4, Gnb3, Septin7, Zfp579, Pcdhb2, Fam170b, Vwf, Oplah, Opalin, Frs3, Krtdap, Or1m1, Cep43, Zswim2, Usp42, Cldn11, Cpeb2, Adam11, Fbxw10, Mcam, Cd82, Ntn4, Nog
